CKM complex
Caenorhabditis elegans, Gene Ontology annotations

Cyclin-dependent kinase complex which reversibly associates with the Mediator complex. In Saccharomyces cerevisiae it consists of SSN2, SSN3, SSN8 and SRB8.

Identifier: GO:1990508
Synonyms: CDK8 kinase module; SRB8-SRB11 complex; SRB8/9/10/11 complex
Parent terms: is a nuclear cyclin-dependent protein kinase holoenzyme complex
Aspect: cellular component
Evidence codes: IBA biological aspect of ancestor

Genes annotated directly (2):
- dyf-18 (Protein kinase domain-containing protein): part of, IBA
- cdk-8 (Cyclin-dependent kinase 8): part of, IBA
